Sveinsson chorioretinal atrophy
Xenopus tropicalis, Alliance of Genome Resources disease annotations

An eye disease characterized by presence in the fundus of progressive bilateral retinal and choroidal atrophy leading to central vision loss that has material basis in heterozygous mutation in TEAD1 on 11p15.3.

Identifier: DOID:0111228
Synonyms: AA; atrophia areata; helicoidal peripapillary chorioretinal degeneration; helicoid peripapillary chorioretinal degeneration; HPCD; peripapillary chorioretinal degeneration, Icelandic type
Parent terms: is a corneal dystrophy; is a retinal degeneration
Evidence codes: IEA electronic annotation

Associated genes (1):
- tead1 (TEA domain family member 1 (SV40 transcriptional enhancer factor)): implicated via orthology, IEA based on TEAD1 (Hsa)
